Trypsin Inhibitors
Homo sapiens, Harmonizome dataset CTD Gene-Chemical Interactions

An EC 3.4.21.* (serine endopeptidase) inhibitor that interferes with the action of trypsin (EC 3.4.21.4). (Chemical Entities of Biological Interest Ontology, CHEBI_76940)

Link: http://ctdbase.org/detail.go?type=chem&acc=D014361
Set type: chemical
Association: gene-chemical associations by manual literature curation
Measurement: association by literature curation

Genes (8):
- BAK1 (BCL2 antagonist/killer 1)
- CYCS (cytochrome c, somatic)
- CASP9 (caspase 9)
- BAX (BCL2 associated X, apoptosis regulator)
- CASP3 (caspase 3)
- BCL2L1 (BCL2 like 1)
- CASP8 (caspase 8)
- BCL2 (BCL2 apoptosis regulator)
